HNF1A (HNF1 homeobox A)
Homo sapiens, ChEA3 tissue library, fibroblast

Content: genes co-expressed with the factor in samples of this tissue

Co-expressed genes (300):
UGT1A9, ALDOB, APOA1, NR0B2, FGL1, UGT1A3, HKDC1, PKD2L1, NHERF4, SERPINA1, APOC3, UGT1A6, GBA3, FOXA3, MTTP, SLC2A2, HABP2, GSTA2, SLC13A2, APOA4, EPS8L3, VTN, UGT1A2P, CCL15-CCL14, AWAT1,
IGLV7-46, RNF186, SERPINC1, HGD, PLA2G12B, CREB3L3, CLRN3, FAM3D, RDH12, HNF4A, CYP2A6, APOB, TM4SF18, AGXT2, LYZL6, IGLV7-43, OR9A2, FGB, DIO1, CLLU1-AS1, ACE2, GLRA4, ABCB1, ERICH4, NAT2,
FGA, CP, OTOGL, ABCC2, GOLT1A, AKR7A3, SLC6A13, DNAJB3P, TLCD4, PRODH2, AC114812.5, ACSL5, SERPINA6, LRRC31, XPNPEP2, AGT, HAO1, HP, IGSF23, GPD1, CLDN2, DEFB103A, TMIGD1, DEFB103B, AQP7P2,
F2RL1, CLRN2, IHH, APOM, C11orf97, ITIH2, LBP, C11orf86, PCK1, SOFU1, SMLR1, ALB, LY75, PPBPP2, MUC17, C5orf67, GJB1, KRT40, SEMA3G, MUC13, UGT1A7, LY75-CD302, UGT1A5, AQP7P4, UGT1A1,
SPANXN3, LAD1, FABP1, ANO2, MAJIN, AC093698.4, SNTB1, SPMAP2, OR7E14P, GLYATL1, SPX, RP11-407N17.3, CIDEC, MUC3A, KIF13B, CLTRN, LL22NC03-24A12.9, AKAP12, HACD2, TM4SF4, AKR1B10, ENTPD5, HPD, PDZK1, CFAP65,
TMIGD3, SERPINF2, RBP2, TRBV6-5, ABHD2, TM4SF5, RIPPLY1, SEC14L2, ABLIM1, TEP1, RP11-815D16.1, CRYGC, DIAPH1, AFM, SUSD2, SLCO2B1, BPIFA2, IGF2R, AOX1, RASSF6, RETSAT, TMT1B, DDI2, SLC17A3, ENTPD7,
SLC2A14, IL33R, C1orf115, TMEM86A, CRIPTOP7, PRAMEF2, SLC23A1, MOGAT2, ACAA1, AHCYL1, PLEKHA7, STIM1, PYGL, RBM47, PPP2CB, NRAP, ZMYND15, SLC16A12, URAD, XAGE3, RAPGEF5, AC005077.14, KRTAP3-3, NHERF1, ACOX1,
CCL20, LAIR2, GOLGA8F, S100A1, PLGLB2, CTD-2008P7.6, MT1G, LPP, LONRF3, P2RY4, SCGB1D2, NPC1, MTUS1, PLEKHB2, GSTA1, ULBP3, PSME4, ABTB2, MUC12, ACSL3, MT1H, CRYBA2, GALC, PNP, GGT1,
STOM, HMOX1, LYRM1, LARP4, SLC46A3, EFL1, HK2, PHF8, PLEKHA8, GSTA5, TRPC7, SERPINA3, SGMS2, VPS13A, SLC3A1, MYO5A, GJA10, ALDH4A1, ADGRG6, NCOA4, OGFRL1, TTC22, ATF3, PSEN1, C8G,
A1CF, CRP, PANX3, GLS2, TCHH, SDC4, SLC35D2, SLC38A3, CRYBG1, C5, MT2A, G6PC1, FER1L6, EFHD1, KL, PRR13, DIRC3, TGFBR2, SEMA4G, SLC7A11, ERRFI1, PLEKHA2, RP4-663N10.2, GSR, TMEM140,
NNMT, FUT6, TMBIM6, RP11-123J14.4, RPL23AP76, SCN3A, TLR4, SAT1, ITGA6, TFEC, AMN, DDC, CCL15, IPMK, CES2, CAT, TM4SF20, ADAM9, URAHP, P2RY2, SERPINA12, CEACAM1, NTAN1P3, ABHD14A-ACY1, SLC12A6,
CD200R1L, APBB2, AFF4, NKAIN4, KCNJ16, OCIAD2, CYP2A7, OR9I3P, HIGD1A, NCR3LG1, GALNT1, AOX3P, ALCAM, SESTD1, SLN, TINAG, RP11-1315F8.2, MEIOB, LCOR, CLDN4, RBP4, TNFRSF10B, SLC49A4, SERPINA2, PCGF5
